OPRK -> Pain Perception
Homo sapiens, Enrichr library Elsevier Pathway Collection

Set type: genes taking part in a curated pathway
Resource: http://www.transgene.ru/disease-pathways/

Genes (20):
BRAF CREB1 GNA15 IL2 ITPR1 KCNJ3 KCNJ6 MAP2K1 MAP2K2 MAPK1 MAPK3 OPRK1 PLCB1 RAF1 RAP1A RASGRF1 RASGRP1 SLC6A3 SLC6A4 SRC
